# glycine transmembrane transporter activity

Organism: Gallus gallus
Source: Gene Ontology annotations
Aspect: molecular function
Evidence codes: IBA biological aspect of ancestor; IEA electronic annotation

Enables the transfer of glycine from one side of a membrane to the other. Glycine is aminoethanoic acid.

Genes annotated directly (3):
- SLC32A1 (solute carrier family 32 member 1): enables, IBA; IEA
- SLC6A9 (solute carrier family 6 member 9): enables, IEA
- SLC25A38 (solute carrier family 25 member 38): enables, IEA; IBA

Further genes annotated to more specific terms (1):
SLC38A2

Identifier: GO:0015187
Parent terms: is a neutral L-amino acid transmembrane transporter activity; is a carboxylic acid transmembrane transporter activity
Child terms with annotated genes: glycine:sodium symporter activity (2)
